RFX1 (regulatory factor X1)
Homo sapiens, ChEA3 tissue library, adipose

Content: genes co-expressed with the factor in samples of this tissue

Co-expressed genes (300):
EPN1, NCOR2, CHERP, FBRS, RTEL1-TNFRSF6B, GNB2, LMF2, CIC, NDOR1, TSC2, PHRF1, BICRA, FZR1, DNM2, SCAF1, PRR12, GAK, ZFPM1, MED25, SCRIB, BRD1, ZDHHC1, MLLT1, ATP13A2, DCAF15,
CNOT3, DOT1L, DYRK1B, ZNF865, INTS1, SNAPC4, EIF4G1, MARK4, PTPN23, MGRN1, FBRSL1, LRCH4, ELL, RAVER1, ZDHHC8, MAP3K10, CSNK1G2, SETD1A, TNRC18, BAHCC1, NECTIN2, INPPL1, ZNF282, RABL6, KIFC3,
AXIN1, UPF1, MIB2, PIEZO1, PITPNM2, RAI1, LRSAM1, CLCN7, GATAD2A, RHOT2, CCDC120, PPP6R1, PTOV1, MYH9, ATP6V0C, PRRC2A, PIP5K1C, GMEB2, SGTA, SMARCA4, MTA1, TCF3, ATXN2L, ZNF598, CEP131,
DAZAP1, RADIL, MEN1, ZNF213, SF3A2, REXO1, CACTIN, CCDC9, ZC3H3, CABIN1, PELP1, ALDH16A1, WIZ, SIPA1, ATP13A1, ERF, KRABD3, DENND1A, RANBP3, LTBP3, NOC4L, CCDC61, RAB11FIP3, HCFC1, HDAC10,
RABEP2, ZBTB7A, PPP1R12C, PTBP1, RARA, EPHA2, MAP3K11, INPP5E, TSC22D4, CTBP1, BAIAP2, INF2, CPSF1, SCNN1D, CORO1B, FLYWCH1, KHSRP, CRIP2, HSPG2, ULK1, PCNX3, SSBP4, MRTFA, GIT1, MAP7D1,
ZBTB17, CTB-50L17.10, KLHL17, ACTN4, MAPK8IP3, UBE2J2, RRBP1, TFEB, MAML1, ARHGDIA, OSBPL5, CELSR2, NELFB, CAPN10, TAOK2, C1orf159, UBALD1, ABL1, ATN1, U2AF2, SGSH, PLXND1, DMWD, RNF126, ARHGEF1,
RAB11B, GNA11, AP2A2, MINK1, PKD1, TAB1, BCAR1, SHANK3, TGFB1I1, ANKS3, CDC42EP1, LRP10, CNOT12, TELO2, RHPN1, DDX54, ZNF513, NCKAP5L, KMT2B, PIGQ, CRTC1, HIC1, ABCA2, TMEM259, TRIM11,
E4F1, TRIM8, LRWD1, CHTF18, XAB2, RNPEPL1, ARFRP1, WBP2, LEMD2, SKI, SEMA4C, PRKCSH, ZNF707, RIN3, SLC75A1, ZBTB47, EXD3, RELA, SEC16A, PAK4, KDM4B, ZNF362, STRN4, RBM42, CAPN15,
PCSK4, CORO7, LRRC56, SHKBP1, LRP5, MAFK, CEP170B, DGCR2, TRMT2A, ZNF467, ZNF628, CCDC124, SCAMP4, PLXNB2, IFT140, MED24, CROCC, PFKL, ABCA7, TBKBP1, BRD4, DBN1, TCEA2, DAGLA, ARHGEF17,
SGSM3, TYK2, FAAP20, MAPKAPK2, PACS2, BRF1, ADAMTSL2, KATNB1, FHIP2B, NOS3, CTDP1, MAP1S, SHB, ARHGAP33, LRFN4, INTS11, NELFA, IDUA, TGFB1, ZNF579, LZTS2, FBF1, HGS, COL18A1, SCYL1,
CUX1, FOXP4, PANK4, POLR2A, REEP4, BTBD2, TNK2, TRIM47, NPHP4, RHBDF2, RTN2, SLC38A10, POLRMT, RTKN, NYAP1, APC2, DTX2, APBA3, GRK2, RAB3IL1, TBX2, CCAR2, SAFB, ANO8, TLNRD1,
SAMD4B, PCGF2, DHX34, SBNO2, TRIM28, POLD1, ABHD17A, LAMA5, CACNB3, RP11-958N24.1, PLCB3, RBM10, SIN3B, STARD3, TMEM39B, SMPD4, LAMB2, LRRC45, GGT7, ARHGEF18, FURIN, HMG20B, DVL1, ELFN1, MED15
